dihydrolipoyl dehydrogenase (NADH) activity
Schizosaccharomyces pombe, Gene Ontology annotations

Catalysis of the reaction: N(6)-[(R)-dihydrolipoyl]-L-lysyl-[protein] + NAD+ = N(6)-[(R)-lipoyl]-L-lysyl-[protein] + NADH + H+.

Identifier: GO:0004148
Parent terms: is a oxidoreductase activity, acting on a sulfur group of donors, NAD(P) as acceptor
Aspect: molecular function
Evidence codes: IBA biological aspect of ancestor; IEA electronic annotation; ISO sequence orthology

Genes annotated directly (1):
- dld1 (dihydrolipoamide dehydrogenase Dld1): enables, IEA; ISO (part of pyruvate decarboxylation to acetyl-CoA); IBA
